Organism: Aspergillus nidulans FGSC A4
Source: Gene Ontology annotations
Aspect: biological process
Evidence codes: IEA electronic annotation

Genes annotated directly (1):
- pkaA: involved in, IEA

GO term: negative regulation of cell cycle switching, mitotic to meiotic cell cycle
Any process that stops, prevents, or reduces the frequency, rate, or extent of mitotic to meiotic cell cycle switching, the process in which a cell switches cell cycle mode from mitotic to meiotic division.
Identifier: GO:0110045
Parent terms: is a negative regulation of cell cycle process; is a positive regulation of mitotic cell cycle; is a regulation of cell cycle switching, mitotic to meiotic cell cycle
Regulates: negatively regulates cell cycle switching, mitotic to meiotic cell cycle
